GO term: epidermal lamellar body membrane
Species: Macaca mulatta
Database: Gene Ontology annotations
Description: The lipid bilayer surrounding an epidermal lamellar body, a specialized secretory organelle found in keratinocytes and involved in the formation of an impermeable, lipid-containing membrane that serves as a water barrier and is required for correct skin barrier function.
Identifier: GO:0097234
Parent terms: is a lamellar body membrane; part of epidermal lamellar body
Aspect: cellular component
Evidence codes: IEA electronic annotation

Genes annotated directly (1):
- ABCA12 (ATP binding cassette subfamily A member 12): located in, IEA
